Organism: Canis lupus familiaris
Source: Gene Ontology annotations
Aspect: biological process
Evidence codes: IEA electronic annotation

Genes annotated directly (2):
- SETD2 (SET domain containing 2, histone lysine methyltransferase): involved in, IEA
- VCP (valosin containing protein): involved in, IEA

Further genes annotated to more specific terms (7):
CDK9, SIRT6, RNF4, SPI1, PRKACA, JAK2, CDK2

GO term: regulation of protein localization to chromatin
Any process that modulates the frequency, rate or extent of protein localization to chromatin.
Identifier: GO:1905634
Synonyms: regulation of protein localisation to chromatin
Parent terms: is a regulation of protein localization
Regulates: regulates protein localization to chromatin
Child terms with annotated genes: negative regulation of protein localization to chromatin (8); positive regulation of protein localization to chromatin (1)
